Organism: Xenopus laevis
Source: Gene Ontology annotations
Aspect: cellular component
Evidence codes: IEA electronic annotation; ISS sequence or structural similarity

Genes annotated directly (4):
- snrpd3.L (small nuclear ribonucleoprotein D3 polypeptide L homeolog): part of, ISS
- snrpe.L (small nuclear ribonucleoprotein polypeptide E L homeolog): part of, IEA
- snrpe.S (small nuclear ribonucleoprotein polypeptide E S homeolog): part of, IEA
- snrpf.S (small nuclear ribonucleoprotein polypeptide F S homeolog): part of, ISS

GO term: U4 snRNP
A ribonucleoprotein complex that contains small nuclear RNA U4, a heptameric ring of Sm proteins, as well as several proteins that are unique to the U4 snRNP, most of which remain associated with the U4 snRNA both while the U4 snRNP is free or assembled into the U4/U6 snRNP or into a series of spliceosomal complexes.
Identifier: GO:0005687
Synonyms: snRNP U4
Parent terms: is a spliceosomal snRNP complex
